polyprenol dehydrogenase (NAD+) activity
Homo sapiens, Gene Ontology annotations

Catalysis of the reaction: a di-trans,poly-cis-polyprenol + NAD+ = a di-trans,poly-cis-polyprenal + NADH + H+.

Identifier: GO:0160196
Parent terms: is a oxidoreductase activity, acting on the CH-CH group of donors, NAD or NADP as acceptor
Aspect: molecular function
Evidence codes: EXP inferred from experiment; IDA direct assay; IEA electronic annotation

Genes annotated directly (1):
- DHRSX (dehydrogenase/reductase X-linked): enables, EXP PMID:38821050; IDA (occurs in lipid droplet; part of dolichyl monophosphate biosynthetic process) PMID:38821050; IEA
